Organism: Candida parapsilosis CDC317
Source: Gene Ontology annotations
Aspect: cellular component
Evidence codes: IEA electronic annotation

Genes annotated directly (2):
- MYO5: part of, IEA
- CMD1 (calmodulin): part of, IEA

GO term: myosin I complex
A myosin complex containing a class I myosin heavy chain and associated light chains; myosin I heavy chains are single-headed, possess tails of various lengths, and do not self-associate into bipolar filaments; myosin I complexes are involved in diverse processes related to membrane traffic and cell movement.
Identifier: GO:0045160
Parent terms: is a unconventional myosin complex
